GO term: clustering of voltage-gated sodium channels
Species: Homo sapiens
Database: Gene Ontology annotations
Description: The process in which voltage-gated sodium channels become localized together in high densities. In animals, nodes of Ranvier differ dramatically from internodal axonal regions in very high densities of voltage-dependent sodium (Nav) channels responsible for the rapid, inward ionic currents that produce membrane depolarization.
Identifier: GO:0045162
Synonyms: clustering of voltage gated sodium channels; clustering of voltage-dependent sodium channels; Nav channel clustering; voltage-gated sodium channel clustering
Parent terms: is a neuronal ion channel clustering
Aspect: biological process
Evidence codes: IDA direct assay; IEA electronic annotation; ISS sequence or structural similarity; TAS traceable author statement

Genes annotated directly (6):
- SPTBN4 (spectrin beta, non-erythrocytic 4): involved in, ISS; ISS (occurs in peripheral nervous system; has input UniProtKB:Q9WTU3; occurs in cerebral cortex; has input UniProtKB:Q9WTU3; occurs in Purkinje cell); IEA
- SCLT1 (sodium channel and clathrin linker 1): involved in, IEA
- MYOC (myocilin): involved in, ISS; IEA
- AGRN (agrin): involved in, TAS PMID:9405491
- NDRG4 (NDRG family member 4): acts upstream of or within, ISS
- NRCAM (neuronal cell adhesion molecule): involved in, IDA PMID:14602817; IEA
